Set: Lymphocytic Choriomeningitis
Species: Homo sapiens
Database: Enrichr library DisGeNET
Set type: genes associated with a disease
Resource: https://www.disgenet.org

Genes (54):
- STAT2 (signal transducer and activator of transcription 2)
- TRAF1 (TNF receptor associated factor 1)
- CD27 (CD27 molecule)
- ERVW-1 (endogenous retrovirus group W member 1, envelope)
- STX11 (syntaxin 11)
- RPAIN (RPA interacting protein)
- CXCR3 (C-X-C motif chemokine receptor 3)
- DCAF1 (DDB1 and CUL4 associated factor 1)
- ERVK-6 (endogenous retrovirus group K member 6, envelope)
- CTLA4 (cytotoxic T-lymphocyte associated protein 4)
- MBP (myelin basic protein)
- CPVL (carboxypeptidase vitellogenic like)
- GYPC (glycophorin C (Gerbich blood group))
- RALBP1 (ralA binding protein 1)
- AGFG1 (ArfGAP with FG repeats 1)
- EGR2 (early growth response 2)
- CCR5 (C-C motif chemokine receptor 5)
- IRF3 (interferon regulatory factor 3)
- FAS (Fas cell surface death receptor)
- FOXO3 (forkhead box O3)
- IL7R (interleukin 7 receptor)
- KDM6A (lysine demethylase 6A)
- DUSP10 (dual specificity phosphatase 10)
- EOMES (eomesodermin)
- PSMB10 (proteasome 20S subunit beta 10)
- ERVK-20 (endogenous retrovirus group K member 20)
- IFNG (interferon gamma)
- IFNA13 (interferon alpha 13)
- IFNA1 (interferon alpha 1)
- PLAAT4 (phospholipase A and acyltransferase 4)
- WAS (WASP actin nucleation promoting factor)
- RIPK1 (receptor interacting serine/threonine kinase 1)
- PRF1 (perforin 1)
- CSF2 (colony stimulating factor 2)
- CDC42 (cell division cycle 42)
- STAT1 (signal transducer and activator of transcription 1)
- SELL (selectin L)
- MLANA (melan-A)
- FOXP3 (forkhead box P3)
- DAG1 (dystroglycan 1)
- GZMB (granzyme B)
- TNF (tumor necrosis factor)
- KRT1 (keratin 1)
- IFNGR1 (interferon gamma receptor 1)
- ADAR (adenosine deaminase RNA specific)
- IRF2 (interferon regulatory factor 2)
- CABIN1 (calcineurin binding protein 1)
- IRF9 (interferon regulatory factor 9)
- RIGI (RNA sensor RIG-I)
- CD44 (CD44 molecule (IN blood group))
- MTOR (mechanistic target of rapamycin kinase)
- HLA-A (major histocompatibility complex, class I, A)
- IL7 (interleukin 7)
- VHLL (VHL like)
